GO term: medium-chain fatty-acyl-CoA catabolic process
Species: Homo sapiens
Database: Gene Ontology annotations
Description: The chemical reactions and pathways resulting in the breakdown of medium-chain fatty-acyl-CoAs, any derivative of coenzyme A in which the sulfhydryl group is in a thioester linkage with a medium-chain fatty-acyl group. A medium-chain fatty acid has an aliphatic tail containing 6 to 12 carbons.
Identifier: GO:0036114
Synonyms: medium-chain fatty-acyl-CoA breakdown; medium-chain fatty-acyl-CoA catabolism; medium-chain fatty-acyl-CoA degradation
Parent terms: is a medium-chain fatty-acyl-CoA metabolic process; is a fatty-acyl-CoA catabolic process
Aspect: biological process
Evidence codes: IDA direct assay; IEA electronic annotation; ISS sequence or structural similarity

Genes annotated directly (4):
- NUDT7 (nudix hydrolase 7): involved in, ISS; IEA
- NUDT8 (nudix hydrolase 8): involved in, ISS
- NUDT19 (nudix hydrolase 19): involved in, ISS; IEA
- ACOT7 (acyl-CoA thioesterase 7): involved in, IDA (has input octanoyl-CoA; has input lauroyl-CoA) PMID:10578051
